Gene list: gastrointestinal system cancer
Species: Homo sapiens
Database: Harmonizome dataset DISEASES Text-mining Gene-Disease Association Evidence Scores
Description: An organ system cancer located_in gastrointestinal tract that is manifested in organs of the gastrointestinal system. (Human Disease Ontology, DOID_3119)
Set type: disease
Association: gene-disease associations from automated text-mining of biomedical literature
Measurement: association by text-mining

Genes (1647):
AFP, TP53, KRAS, NRAS, HRAS, MLH1, MSH2, EGFR, TYMS, PTGS2, CDH1, CCND1, AKT1, ALB, CASP3, PDGFRA, BAX, MSH6, PCNA, BIRC5, GPC3, CDKN2A, KIT, DPYD, VEGFA,
KRT20, PMS2, APC, CD34, SMUG1, GSTA1, MMP2, PIK3CA, STAT3, PROM1, MMP9, GSTA4, GSTA2, CD44, GSTA3, F2, CYP1A1, PTEN, MTOR, KRT7, CDKN1A, MUC2, IGF2, ERBB2, MUTYH,
TOP1, NTN1, TNFSF10, MET, CDX2, TYMP, CTNNB1, ALPG, ALPP, ALPL, MMP7, BCL2L1, TGFB1, HNF4A, SMAD4, ZNF135, IFNA1, CASP8, GSTM1, GSTP1, CD4, JUN, APOLD1, GOT2, ANXA5,
GOT1, CASP9, MUC1, EPCAM, SRC, IL2, LGR5, ODC1, GGT1, TERT, MTHFR, CCNB1, UGT1A1, ABCB1, DCC, IL6, IGF1R, CYP2E1, KRT19, IGF1, HIF1A, TNF, XRCC1, MIR21, PARP1,
AHR, FN1, ZHX2, ANO1, TGFBR2, RUNX3, PPARG, ERCC1, ALDH2, MDM2, FASLG, GAST, UGT1A6, CA7, GSTT4, GSTT1, PLAU, INS, DNMT3B, RASSF1, CD86, XIAP, VEGFC, MUC5B, CDK4,
DNTT, TF, IGFBP3, TAT, FOS, PMS1, HBE1, CDK2, FLT1, TIMP1, NQO1, CYP1A2, AXIN1, MACC1, BCL2, FOXP3, PKM, ESR1, MYC, SHC3, NEUROG1, NOTCH1, UMPS, MSH3, REEP5,
CAT, HSPA4, SOD2, HDAC9, CDH2, H3-3B, H3-3A, H3-7, FHIT, NEO1, KDR, CRP, UGT1A7, ABCG2, IKZF3, CACNA1G, GPX1, DNMT1, ACTB, MAT1A, SPP1, AREG, GGT2P, ERCC2, CDKN1B,
COL18A1, FTL, NCAM1, ADH1B, AXIN2, FTH1, ACTG1, HBA2, HBA1, ITGA2, OGG1, MAT2A, CCL15, EIF2AK3, KRT8, BSG, UGT1A9, PPIG, SMAD7, MUC6, SMAD2, PSMD10, SST, IL1B, TIMP2,
S100A4, VDR, ICAM1, CRABP1, FGF2, ELANE, BECN1, SLC35A2, CLDN7, GLI1, HPSE, FZD7, MAPK8, GPX4, CLDN1, CDK1, PDPN, MMP1, HPGDS, EPHX1, KRT18, CEACAM5, PDCD4, NR1H4, CXCL8,
FOXM1, HPGD, LEP, CEACAM6, CD6, CDX1, DLC1, HDAC1, SFRP2, GPX5, FASN, CSN1S1, MIR145, SFRP1, LGALS3, HK1, PPARA, CD81, ABCC3, GAPDH, GNMT, ATP4A, UGT1A10, ATP12A, TNFRSF10B,
SEPTIN9, GLUL, HLA-A, CDC25C, LAPTM4B, CD68, BRCA1, SCN10A, SLC2A1, ESR2, MGMT, SMAD3, H2AX, PLK1, IFNL3, IGF2R, WNT3A, UGT1A8, CHGA, MLH3, GPX2, NAA10, PTPN11, UGT1A5, RAC1,
HDGF, UGT1A4, TSPO, CSF2, EZH2, CEACAM1, NOCT, CDH17, NANOG, EPHB2, MIR146A, ZEB1, CYP2B6, TGFBR1, CD24, CTSD, IFNA2, NAT2, CDC42, EIF4EBP1, UGT1A3, ERBB3, CHEK1, GLB1, IGHV3-30,
STAT1, RAC3, TTR, CXCR4, EREG, HLA-C, MIR31, CTSB, MGAT5, SERPINB3, ASGR2, CXCL12, ASGR1, FSCN1, PLG, TNS1, PEBP1, CRYZ, GSTM2, HSP90AA1, WIF1, HFE, MAPK3, GSK3B, NR1I2,
DKK1, RPS6KB1, GUSB, TLR4, CYP3A4, KLF4, UNC5A, MTDH, ABCC2, HPR, DIABLO, HP, PLCE1, BRCA2, CHFR, HNF1A, KLRK1, XRCC3, HK2, CYP2A6, SKP2, MIR221, RGN, BMI1, DNAH8,
LEF1, ADH4, NFE2L2, PTPRD, ANGPT2, HLTF, PTGER4, CES2, MIR17, MCM7, NFKBIA, RNF43, INSR, HLA-B, EGR1, CA9, STARD13, BIRC3, CIP2A, NBPF10, MKI67, SOX2, GZMB, MUC4, DACH1,
AKR1B10, BIRC2, BMPR1A, MAGEA3, LOX, ATM, MDK, KLF6, NDRG2, GOLPH3, DLGAP5, UPP1, TIMP3, SLCO1B3, PTGS1, PPARD, ENO2, APAF1, MMP14, SELE, AURKB, SYP, PPFIBP2, HMGB1, PTPN12,
WNT5A, FGFR4, CD82, ETS1, ABCB4, BCL2L11, PNMT, AIFM1, FAH, EPHA2, GADD45A, NAT1, B3GAT2, CD80, AR, RB1, UNC5C, COPS5, HGF, SIRT1, ARNT, TWIST1, SHH, CHEK2, ANXA2,
ST6GAL1, MTA1, IL10, CDC25A, ZEB2, PXN, S100P, DCLK1, RET, GRP, FGFR2, SULT1A1, PDGFRB, TFRC, CYP1B1, TYRO3, IRS1, DECR1, HTATIP2, LGALS7, ELAVL1, CASP7, ENPP7, RNGTT, CCKBR,
CDK6, F8, BMP4, HMOX1, MCM2, TAGLN, PGF, HIC1, GDF15, SERPINB1, FADD, PTPA, SNAI1, MMP3, SP1, CAV1, VANGL1, GCNA, TAP1, FPGS, ANXA1, MTR, B3GAT1, CLTC, RECK,
NR3C1, TXN, UNC5B, DKK4, PGRMC1, PKLR, MIR203A, F3, ALDH3A1, THY1, G6PC1, TFF3, AKR1B1, ITGB1, BTC, LGALS1, PNPLA3, GSR, HSP90B1, DDIT3, STMN1, MAPK14, CARD17P, AURKA, FGF4,
CASR, DHFR, FGD1, KCTD12, MICA, PYGB, CALM1, MMP8, S100A9, PCCA, BNIP3, CALM3, CALCOCO2, UPRT, CALM2, TFF2, PYGL, PAK1, DAPK1, EBAG9, HMGCR, NF1, SERPINA1, IGFBP1, CYP2C9,
CD79A, MIR214, ECRG4, CYP2W1, ASS1, ABCC1, PER2, RXRA, NTS, TNFRSF1A, HAMP, TFPI2, SLC10A1, SFRP5, B4GALT5, PYGM, TM4SF5, MIR192, TPBG, HPD, CTTN, IQGAP2, PBK, APOA1, NR1I3,
PRRC2A, FSCN3, ADAM17, IFNAR2, FGF1, CD83, CDAN1, JAG1, ATG5, NEK8, PTPRE, HDAC3, GRPR, YAP1, LCK, TOMM34, PPAT, SEBOX, RAF1, CCND2, APOB, FBXW7, HDAC2, CLDN4, DKK3,
PEG10, FGFR1, CDH3, SOCS3, MIR215, CD55, XRCC6, PHB1, AXL, FSCN2, TIAM1, GSTM3, CPS1, RELA, EPHB3, FUT4, SERPINE1, SALL4, MMP11, KLK3, PRF1, EZR, IGFBP7, SPHK1, ARHGAP18,
MGAM, PTCH1, ALPI, AKT2, BIRC7, PTGES, XAF1, MTSS1, NPY1R, JAK1, DVL1, TNFRSF6B, MIR222, B2M, SREBF1, FUT6, SULF1, LIN28B, CSE1L, MIB1, ATG7, SRY, LEPR, XPC, URGCP,
CXCR2, STK11, EPHB4, BTRC, ANKRD11, MAGEA1, SMYD3, CSK, VEGFB, CES1, RNASEH2A, JAK2, CP, IL4, CCL20, GREM1, MAGEC2, EXO1, KEAP1, TNFRSF10A, ALOX5, IGFBP2, TICAM2, MMP13, CXCL10,
CFH, HSPA9, HPX, BRAF, FGF19, SDHA, DVL2, FZD1, PTHLH, NDRG1, LGALS4, BUB1B, MTRR, PGR, SFN, SERPINC1, EEF1A1, TJP1, SMO, TBX1, FUT8, PLA2G1B, GCG, MIR93, DDX21,
ST3GAL3, SDHB, CREB1, HNRNPK, MYCL, APP, CXCL1, TSPAN8, CDKN1C, IGF2BP3, TNFAIP2, CLEC3A, RPS6, CDC25B, PLA2G2A, PER1, SIAH1, SLC5A5, THBS1, SPRY2, PRKDC, CLEC2B, ASPH, RRM2, SELENOS,
NT5E, NME2, EPHA7, KLK7, GGH, MX1, FAXDC2, DNMT3A, RARB, ARG1, GUCY2C, TFF1, REG4, CTNND1, SOCS1, BCHE, POLE, CDK8, CDH13, LGALS3BP, ILK, ID1, MIRLET7C, TMEFF2, PRDX5,
LAMTOR5, UBD, CCNG1, OAZ3, VIM, WNT2, ANGPTL4, CYP27B1, OCM2, OLFM4, SATB1, FUT3, SAMM50, PTPN3, CTLA4, KLF10, TMEM11, CCL2, CLEC10A, CALR, TXNRD1, SULF2, POR, ABCC4, ASCL2,
OCLN, GOLM1, LASP1, TFAP4, CCN2, TNC, PTPRT, EIF4E, ACP3, CCR6, MGAT3, PUF60, TLR3, LDLR, ERBB4, NOTCH2, OCM, CASP2, TOP3A, SLC5A8, ESM1, SERPINA7, GPA33, GJA1, PER3,
UCKL1, CALD1, RAD51, SDC1, MUC3A, CLIC1, SLC7A5, PDGFB, LYVE1, ERCC4, MRE11, UCK1, ABCB11, DICER1, AHSG, PTTG1, LCN2, NXN, ENO1, CKS2, DLK1, GABRE, PRDX1, S100A11, TCF7L2,
MIF, C19orf48P, SSTR2, CCNA2, SNAI2, ATF4, MAP4, CFLAR, RPSA, MIR223, BMP2, AMACR, FURIN, WNT1, MIR96, ARHGAP1, PHLPP1, POLD1, ABO, SPARC, GADD45B, MECOM, VCAM1, BAG1, PKN1,
ERAS, COMMD7, FLT3, KLF5, SI, ITGAV, CHPF, GSTT2, MT1G, ADIPOR1, FHL2, ENDOG, ARID2, MPIG6B, MIR25, CTNNA1, IL2RA, CDK14, CTSL, NDRG4, RER1, PGC, SND1, WEE1, G6PD,
CAD, AKAP12, CD163, ING1, ANGPT1, RRM1, GSTT2B, GATA6, POLR2E, CYP24A1, ITGA5, CENPA, ETV4, L1CAM, LDHA, HBEGF, BMP3, CADM1, SLCO1B1, VWCE, MAPK1, TNS4, S100A8, CDKN2B, EFNB2,
UNG, CLDN3, RUVBL2, UGT2B4, MMP10, WT1, IL18, YY1, RBCK1, MTTP, FOSL1, ROS1, ITGB4, NOD2, WWOX, UCK2, CNN1, CD40, CYP2D6, SPINK1, IL1RN, ITGA6, CYP7A1, EXOSC10, CD27,
NKD1, ALCAM, SOX4, E2F1, DKK2, MIR137, REG3A, MIR15B, ALDOB, IL1A, PODXL, GFER, LPA, HMGA2, ATF3, PRKN, VWF, MAPK9, EGFL7, ADIPOR2, CD69, TAGLN2, CCR7, CHKA, GHRL,
LDHB, CCNG2, PYM1, ENPP2, PTPRJ, KDM1A, PPIA, LYZ, H4C13, H4C16, CTHRC1, KRT14, CYP2D7, PIDD1, CCK, MAT2B, FZD6, TCF7, PAOX, MIR183, ACVR2A, TCN1, NR0B2, BUB1, NOTCH2NLA,
YBX1, PSMC6, NFKB1, PGK1, BCL9L, CXCR3, LTF, SLC10A2, IDH2, CBS, FGL1, CD276, MBD2, CCN4, MIR130B, IL15, SSTR3, YES1, CTSS, OTC, ROBO1, SELENOF, CCNE1, TOP2A, EFNA1,
DCXR, FGF7, CCND3, FAM168A, PTH, RSPO2, SRF, NUAK1, MIR19A, SMARCA2, CD247, AZIN1, CALB2, KITLG, ELP1, MIR133B, STK26, BAMBI, VCL, GLI2, DCN, NME4, RPL29, WNT3, PTPN13,
IHH, TP73, ENG, SDC2, SOX17, NBL1, MMP12, MNX1, HSPD1, TNFSF9, RASSF5, NEIL2, CDA, MMUT, TP63, GALNT12, ENGASE, SOX9, SDHC, ACSL5, PINX1, SHMT1, GP5, JUP, MBTPS1,
METAP2, COLCA1, SRSF1, SFRP4, ALX4, SCD, MYD88, CASD1, SPRY1, PPP2R1B, FBN2, FST, NKX2-1, RCC1, IRS2, ZNF217, HAVCR1, NHERF1, RASSF2, JUND, ATIC, ACOX1, IRF1, EIF5A, SNCG,
GAGE12I, CXCL5, NEIL1, GRB2, COASY, H4C14, CCL21, SYNE1, CENPH, PLCG1, PLK2, HSPA1A, GNAS, EYA4, CTAG2, KDM4B, MAP1LC3B, SAPCD2, NFIC, ETS2, BHMT, CD151, EIF2S1, MYB, NMT1,
GART, RAD17, CD9, WNT10B, MAPRE1, A4GNT, NCK1, SASH1, POU2AF3, GPS2, WNT10A, CDH5, CCN1, FUT2, IFITM1, MCM5, NME1, TFAP2E, SNN, ANTXR1, KISS1, ANPEP, TLR2, ATP2C1, CHD1L,
SLC29A1, CORO1C, E2F4, NTHL1, TDG, KIF1B, MIR22, RIOX2, MS4A12, DDB1, TK1, SERPINB6, GPX3, NONO, KRT4, NME3, ANXA10, RIN1, NOTCH4, RAD23B, H4C3, H4C2, H4C1, H4C6, H4C5,
H4C4, H4C12, H4C11, H4C9, H4C8, H4C15, ANXA3, PAK4, MCM3, IQGAP1, PLPP5, WNT2B, SSX1, DCK, EIF5A2, PIWIL1, LAP3, BCL10, SLC5A7, HOXB7, CDC6, DPP4, HS3ST2, TLR9, MAP2,
ALDH1A1, SATB2, DUSP4, CDK5RAP3, AICDA, MAP3K21, SLC22A1, CLDN10, NEK2, SQSTM1, NFIX, ADRA1D, BBC3, WNT6, CISH, KLK10, ZKSCAN7, RPS27A, CCNH, F2RL1, B4GALNT1, S100A6, TFCP2, TRADD, IL32,
MFAP3L, FAP, YY1AP1, MUC13, SERPINA4, ANG, MIR210, TPX2, OR4F29, KAT5, RHPN2, ERCC5, ECHS1, CBX4, STK3, LAMP1, FTO, POU2AF2, RAB1A, MAGEC1, RNASEL, MBD4, PROX1, S100A10, IGF2BP1,
CTPS2, PHLPP2, CCR1, PDIA3, MT1F, CD40LG, TAPBP, ERN1, POU5F1B, EPHB1, MSN, FOSB, SART3, LARS1, NFIB, HIVEP3, VIP, BCL9, PRKAR1A, HSPA8, FZD10, ATOH1, PIM3, GHR, DLL4,
RDX, ADAM10, SCGB1D1, XPO1, LYPD3, HSF1, KAT2B, ITGA1, SOS1, DLL1, NLRP6, CCT3, AGER, PPP1R12A, MVP, NOS2, CEACAM8, C1QBP, TDO2, AKR1C1, GZMA, HSPA1B, NOG, SPINK13, CRY1,
XRCC2, PIP, SPRR3, FOXO1, CCNE2, ACLY, TPM1, IDH1, MRPS7, MIRLET7B, TFPI, MIR27B, ADK, MAP2K1, GAGE1, NDUFS7, DUSP6, TCF4, TERF1, ZBTB7A, FRZB, CD19, DAB2, ITGA3, CDK7,
TMEM54, NCOA5, P4HB, AKR1C2, PLK4, FABP1, REL, FYN, CYP3A7, SELP, SPTA1, SIX1, EPHA3, SUZ12, PPP2CA, STAT2, CCR5, GPR148, THBD, NFIA, FAT1, LMNB1, KLF17, LECT2, ACE,
PTER, ANXA4, MAFG, TM4SF4, RRM2B, IL22, EPHB6, FABP6, EFNB1, PRDX2, NTN4, MTUS1, MCRIP2, SULT2B1, LATS1, CDO1, MCM4, FOXF1, FZD2, SCARA5, CCR4, CDCP1, GSN, ALOX12, SRR,
CPB1, CST5, CAPNS1, RHOB, TRAF3, CLOCK, HOXB9, IGHV1-2, IFNB1, CCL5, DPEP1, KRT5, BNIP3L, CXCL14, MCM8, AKT3, MTAP, DELEC1, PLAT, POU5F1, NPRL2, RAD50, PTPRK, TIPE2, NTSR1,
CCR2, IARS1, MGP, CD59, DAP, KLF8, CDHR2, ALK, FLT4, RBM38, E2F3, GMDS, TRIM28, ALDOA, TCN2, NME1-NME2, PTPN1, LOC102724852, TMPRSS4, XBP1, KLK6, CCN5, SAT1, IL17C, ETV1,
MGAT4A, ROCK1, CXCR1, GPI, UBE2S, MLANA, RPLP0, TPI1, FEN1, DUT, TWIST2, PFKFB3, MCC, AHCY, APOE, MPO, NPR1, MBL2, UBXN11, DLEC1, ADHFE1, IFNAR1, IL24, ADA, CDC20,
CYB5A, MYOD1, LPAR2, MSI1, HLA-E, ORM2, MARCKS, FUT7, PLP2, TXNDC5, ABCE1, PIK3R1, APEX1, DDX19B, UBE2H, HCCS, TRIM33, FOLR1, HMGA1, ARHGDIA, ING3, TCP10L, SLCO2A1, LGR6, IDO1,
SLC39A14, CYP2C19, SERPINB5, MMP25, TCERG1L, AK6, TGFA, EPOR, NECTIN2, AGO2, TENM1, PRDM2, FOXO3, TRPV6, POLK, RTN4R, POLR1H, MAPK12, NEDD9, LOXL2, GADD45G, STAT5A, TFR2, GDA, TNIK,
TESMIN, NDUFA9, SPINT1, HNRNPA2B1, NLK, ZNF689, UGT2B7, PCSK9, ADH1A, AKR1C4, TENT4A, EPO, CDK20, IL17A, MANEA, ATF6, ATR, FUT5, GPRC5A, PFAS, LGALS8, LRP6, AKR1A1, CNR1, HDAC6,
MDH1, CTNNBIP1, MIR10B, CD46, SCARB1, NTN3, CXCR6, CHD5, LRRC28, WDR20, UTP23, YBX3, UHRF1, CXCL3, PTK7, XPA, CASP10, HSPA5, VHL, PIGR, NCOA1, QKI, SOCS6, ARID1A, LGMN,
STC2, CXCL17, PRL, RNASE1, NAAA, S100A14, ABCB6, FOXC2, MDM4, CCNC, CSNK2B, HPRT1, JPT1, PLAG1, DDR1, CTRL, IKBKB, APPL1, SLC16A3, RASAL1, OXA1L, RALA, IL6R, MIR26B, H2AC20,
H2AC18, H2AC19, PLSCR1, POLI, M6PR, LPO, NOTCH3, ITGAM, RYK, NMU, FOXP2, CREM, QTRT1, CTSE, PSMA7, MDH2, CRYL1, ZDHHC2, TOP2B, THSD1, PCLAF, AGT, GC, BRD8, DRAXIN,
MGAT4B, TEK, CA1, TOX, ANXA8L1, RND3, FOXA2, HAS1, LRG1, CREBBP, EPAS1, DTL, MYBL2, SPRR2A, NRP1, CTBP1, ROBO2, ISG15, STOML2, CALU, CATSPER3, RIGI, SOCS2, METAP1, DHRS2,
MIR185, CTU1, SMAD6, TYK2, LONP1, TAC1, PLK3, MNT, CUL1, TMBIM4, HNRNPC, MAGEE1, EIF3H, ISG20, PLAUR, MASP2, SLCO2B1, ACOX2, ALLC, BUB3, PRDX4, SCRT1, RAG2, MAP7, MAP3K2,
EPGN, SKP1, MT1X, RETN, OR10K2, GPR17, MAL2, RIPK1, MEN1, EIF3A, EHHADH, PRDX6, SART1, PTS, HTRA2, CDH22, CPE, BCL2L12, LRATD2, CELSR3, BABAM2, ST14, SDHD, ST3GAL4, TEP1,
MAP3K9, PEMT, CEBPB, AGR2, METAP1D, ST6GAL2, RARA, YWHAB, IGFBP6, DCD, BCL6, PAGE5, USP22, MAN2C1, GPS1, FEM1B, SAV1, E2F8, MIR95, PRSS22, AQP8, MAP3K7
